Compounds and their targets, DGIdb
Organism: Homo sapiens

[131I]-BC8: PTPRC (TTD)
BC8 131I: PTPRC (binder; ChEMBL)
AHN-12: PTPRC (binder; ChEMBL)
IGF1R MONOCLONAL ANTIBODY: PTPRD (CIViC)
JSI-124: PTPRD (CIViC)
US9340574, 7: PTPRD (TTD)
ERLOTINIB HYDROCHLORIDE: PTPRF (CIViC); EGFR (inhibitor; ChEMBL, MyCancerGenomeClinicalTrial); ABCG2 (NCI)
ILLUDALIC ACID: PTPRF (inhibitor; GuideToPharmacology)
COMPOUND 1 [PMID: 21882820]: PTPRG (inhibitor; GuideToPharmacology)
COMPOUND 7B [HAFTCHENARY ET AL., 2013]: PTPRS (inhibitor; GuideToPharmacology); PTPN1 (inhibitor; GuideToPharmacology)
7-BIA: PTPRS (inhibitor; GuideToPharmacology); PTPRD (inhibitor; GuideToPharmacology)
1,2,4,5-BENZENETETRAAMINE TETRAHYDROCHLORIDE: PXN (DTC); PTK2 (DTC)
PSN357: PYGM (TdgClinicalTrial); PYGL (TdgClinicalTrial); PYGB (TdgClinicalTrial)
Peptide YY 3-36: PYY (TTD)
ESTRAMUSTINE PHOSPHATE: PZP (NCI); AR (DTC)
VAROGLUTAMSTAT: QPCT (TTD)
PBD150: QPCT (inhibitor; GuideToPharmacology)
LV-2172: QRFPR (agonist; GuideToPharmacology)
QRFP26 (26RFA): QRFPR (agonist; GuideToPharmacology)
QRFP43 (43RFA): QRFPR (agonist; GuideToPharmacology)
QRFP43: QRFPR (agonist; GuideToPharmacology)
[125I]QRFP43 (HUMAN): QRFPR (agonist; GuideToPharmacology)
[125I]26RFA (HUMAN): QRFPR (agonist; GuideToPharmacology)
LV-2211: QRFPR (agonist; GuideToPharmacology)
LV-2186: QRFPR (agonist; GuideToPharmacology)
COMPOUND 25E [PMID: 25875054]: QRFPR (inhibitor; GuideToPharmacology)
NEXINHIB20: RAB27A (inhibitor; GuideToPharmacology)
AMSILAROTENE: RAB40B (TTD)
PERETINOIN: RAB40B (TTD)
13-cis-retinoic acid, UCSD: RAB40B (TTD)
Velac Gel: RAB40B (TTD)
3-(4'-HYDROXYPHENYL)COUMARIN: RAB9A (DTC)
GNF-PF-2718: RAB9A (DTC)
2-CINNAMAMIDOBENZAMIDE: RAB9A (DTC)
GNF-PF-4046: RAB9A (DTC); ATAD5 (DTC)
DNDI1417032: RAB9A (DTC); ATAD5 (DTC)
DNDI1417264: RAB9A (DTC); ATAD5 (DTC); NPC1 (DTC)
TCMDC-125785: RAB9A (DTC); BRCA1 (DTC); NPC1 (DTC)
N-(3,4-DIMETHOXYPHENYL)PICOLINAMIDE: RAB9A (DTC); GRM4 (DTC)
DROMETRIZOLE: RAB9A (DTC); NFE2L2 (DTC); NPC1 (DTC)
